# positive regulation of B cell activation (GO:0050871)

Organism: Danio rerio
Source: FishEnrichr library GO Biological Process 2018
Set type: genes annotated to a Gene Ontology biological process

Genes (14):
ighd, ighv2-1, ighv4-1, ighv4-2, ighv4-5, ighv4-7, ighv6-2, ighz, igic1s1, ppp2r3c, sash3, si:ch211-180a12, si:ch211-1a19, syk
